pyridoxal 5'-phosphate salvage
Sus scrofa, Gene Ontology annotations

Any process that generates pyridoxal 5'-phosphate, the active form of vitamin B6, from derivatives of it without de novo synthesis.

Identifier: GO:0009443
Synonyms: pyridoxal 5' phosphate salvage
Parent terms: is a pyridoxal 5'-phosphate biosynthetic process; is a metabolic compound salvage
Aspect: biological process
Evidence codes: IBA biological aspect of ancestor; IEA electronic annotation

Genes annotated directly (1):
- PDXK (pyridoxal kinase): involved in, IEA; IBA
